alcohol metabolic process
Homo sapiens, Gene Ontology annotations

The chemical reactions and pathways involving alcohols, any of a class of compounds containing one or more hydroxyl groups attached to a saturated carbon atom.

Identifier: GO:0006066
Synonyms: alcohol metabolism
Parent terms: is a small molecule metabolic process
Child terms with annotated genes: polyprenol metabolic process (3); polyol metabolic process (85); primary alcohol metabolic process (98); alcohol catabolic process (38); alcohol biosynthetic process (84); tertiary alcohol metabolic process (17); secondary alcohol metabolic process (91); fatty alcohol metabolic process (2)
Aspect: biological process
Evidence codes: IDA direct assay; NAS non-traceable author statement; TAS traceable author statement

Genes annotated directly (5):
- ADH1A (alcohol dehydrogenase 1A (class I), alpha polypeptide): involved in, NAS PMID:2347582; IDA PMID:2738060
- ADH4 (alcohol dehydrogenase 4 (class II), pi polypeptide): involved in, IDA PMID:3466164
- ALDH3B1 (aldehyde dehydrogenase 3 family member B1): involved in, TAS PMID:7828891
- ALDH3B2 (aldehyde dehydrogenase 3 family member B2): involved in, TAS PMID:8890755
- DHRS4 (dehydrogenase/reductase 4): involved in, IDA PMID:18571493

Further genes annotated to more specific terms (255):
SORD, PIP4P1, SCAP, CYP46A1, CYP27C1, IP6K1, ITPKC, ASAH1, TKTL1, MINPP1, ASAH2, IGF1, CYP1A1, SPTSSA, LCAT, RDH16, MIOX, RBP4, NOS3, SULT1A3, PLPP6, SPTLC1, LSS, AKR1B15, ADH1B,
ALDH2, CYP21A2, CYP27B1, NUDT4, OSBPL5, AKR1C3, CYP11B2, SCARF1, ABCA2, APOB, STAR, HSD17B6, TKFC, PLB1, IP6K2, PCBD2, TPK1, PPIP5K1, BCO1, CYP2R1, ARV1, DHRS9, CES1, APOE, PARK7,
IPPK, SPR, PCBD1, SPTSSB, NUDT10, GALR2, CYP3A7, INPP5J, SULT2A1, MVK, LRAT, SC5D, DGAT2, SREBF2, HMGCR, SYNJ1, ALDH1B1, GDPD3, PLPP2, SULT1C4, INPP4A, TM7SF2, COQ2, APOA4, MVD,
PRKG2, RDH8, MOGAT3, PLPP1, SCP2, PPIP5K2, CYP27A1, HSD17B7, SDR9C7, AKR1C1, RDH10, GK3, CYP24A1, RDH11, QDPR, G6PD, CLN6, APOL2, STARD3, RETSAT, IL4, ABCG1, UGT1A3, HMGCS1, NR0B2,
DEGS2, FDPS, DHDDS, NUDT11, ALDH1A3, CH25H, LBR, ASAH2B, UGT1A4, PTS, DHCR24, AWAT2, IPMK, SULT1C3, FDX1, CETP, SQLE, GBA1, MBTPS2, PLEK, CYP2D6, INPP5B, AKR1C4, IDH3A, CACNA1H,
SPTLC3, SULT1E1, ACER3, SNX17, GK, DHCR7, ITPKB, PNPLA2, NPC1L1, COQ3, ANGPTL3, DHFR, IMPA2, IDH1, CLN8, NAAA, SULT1A2, ALDH1A1, LEP, SDR16C5, ACER2, RPE65, CES1P1, GK5, NAPEPLD,
PNPLA4, CYP11B1, IDH2, ADH6, ADH7, APOA1, LIPE, CYP51A1, ACSS2, DGAT1, INSIG2, CYP39A1, SULT1B1, AKR7A2, NTSR1, ACER1, PNLIP, CYP2C18, GDE1, APOA5, CEL, GBA2, TSKU, INSIG1, ACP3,
SGPP2, IDH3B, THTPA, ACLY, INPP4B, GCH1, PMVK, HDLBP, APOF, CBR4, SPHK2, AKR1D1, RDH14, NSDHL, INPP5A, ALDH3A2, PPARD, RDH13, ACAA2, SULT1A1, DHRS7, NUDT3, ISYNA1, IP6K3, SOAT1,
CYP2C9, LDLRAP1, IDI1, PLPP3, AKR1C2, CYP2C8, ALDH1A2, ABCA1, CYP7A1, FDXR, EDNRB, MSMO1, GDPD1, SULT2B1, SPHK1, OSBPL1A, OCRL, AKR1A1, FDFT1, ITPK1, ACSS1, ABCA5, PGP, CYP3A5, DHRS3,
GPD2, EBP, AGK, ALPL, SPTLC2, CYP11A1, PCK1, IDH3G, IMPA1, SGPP1, RDH5, PLCB1, PECR, CYP1A2, CES2, AKR1B1, NUDT4B, ADH1C, CYP3A4, CYP17A1, SREBF1, HAO1, SOAT2, GOT1, AKR1B10,
CYP1B1, ITPKA, GK2, HSD11B2, RDH12
